GO term: G protein-coupled UTP receptor activity
Species: Mus musculus
Database: Gene Ontology annotations
Description: Combining with a nucleotide and transmitting the signal to a heterotrimeric G-protein complex to initiate a change in cell activity, activated by UTP.
Identifier: GO:0045030
Parent terms: is a G protein-coupled pyrimidinergic nucleotide receptor activity
Aspect: molecular function
Evidence codes: IBA biological aspect of ancestor; IDA direct assay; IEA electronic annotation; ISO sequence orthology

Genes annotated directly (3):
- P2ry2 (purinergic receptor P2Y, G-protein coupled 2): enables, IBA; ISO
- P2ry6 (pyrimidinergic receptor P2Y, G-protein coupled, 6): enables, IBA; IEA; ISO
- P2ry4 (pyrimidinergic receptor P2Y, G-protein coupled, 4): enables, IDA PMID:11259526; IBA
